Organism: Homo sapiens
Source: Harmonizome dataset WikiPathways Pathways 2024
Set type: pathway
Association: protein-pathway associations from curated pathways
Measurement: association by literature curation

Genes (37):
RPS6, MAPT, MAP2K2, HRAS, STAT5B, NMI, PIK3R1, STAT3, FYN, JAK1, RAF1, SOS1, GRB2, MAP2K1, SOCS3, PTPN11, SYK, JAK3, CRKL, FOXO3, MAPK3, MAPK1, IL2RG, CISH, GAB2,
STAT5A, SHC1, PTK2B, IL2RA, STAT1, CBL, LCK, AKT1, RPS6KB1, RPS6KB2, IL2RB, IL2

Set: IL2 signaling
Link: https://www.wikipathways.org/pathways/WP49.html
